Gene set: thyroid carcinoma
Species: Homo sapiens
Database: Harmonizome dataset HPO Gene-Disease Associations
Link: http://compbio.charite.de/hpoweb/showterm?id=HP:0002890
Set type: phenotype
Association: gene-phenotype associations by mapping disease genes to disease phenotypes
Measurement: association by data aggregation

Genes (18):
PRKAR1A, NCOA4, PCM1, TRIM33, SLC26A4, PTEN, NRAS, DICER1, GOLGA5, MINPP1, APC, RET, TG, NTRK1, JAG1, TRIM24, CCDC6, SDHB
